# ZNF680 (zinc finger protein 680)

Organism: Homo sapiens
Source: ChEA3 tissue library, fibroblast
Content: genes co-expressed with the factor in samples of this tissue

Co-expressed genes (300):
CFAP141, FBXW11P1, GUSBP10, RPL23AP10, AC009500.2, PZP, RP11-397E7.2, DNAJC19P5, GPR19, ARHGAP8, ZNF525, KRT8P36, ZNF738, RP11-255H23.2, ZNF695, GCNT2, FAM169A, ZNF714, RPS2P44, ITPR2, OR7E33P, RAB11FIP4, TC2N, ADAT2, IQCB1,
RP11-49C9.2, RAB3C, LCK, HELLS, WNK3, BMPR1A, ZNF850, CXADR, ATCAY, ZNF730, B3GAT1, ADGRV1, GRTP1, ZNF431, SUV39H2, NUP155, DCP2, RIF1, USP44, SINHCAF, TFAM, G3BP1, DNA2, STRBP, RBM47,
CORO2A, VASH2, ZNF121, SET, CECR2, PLS1, AC008834.2, STXBP5L, ARID3B, AASS, PALD1, NANOG, RP11-313J2.1, ZNF678, RBM27, PIM2, LRRC61, ZFP42, HOMER1, CHRNA5, MBTD1, TEX15, ATP6V1G1P3, ZBTB44, P2RY1,
G2E3, FZD3, GABRB3, SALL4, ZNF681, PANK3, ZNF724, ZNF667, ZNF876P, KDM6A, SACK1F, MSH2, GPBP1, ATAD5, PPM1H, GULP1, PHIP, ZNF551, TET1, FAM76B, STK26, FHIP1A, RABGAP1L, IGF2BP1, ZNF146,
RIMS3, RAB3IP, F11R, ATF7IP, RMND5A, LIN28A, BEND4, ZNF43, TRIM71, ZNF486, CEP97, LIN28B, NPM1, JMJD1C, GINS1, MTCO2P19, BRWD1, ESRRG, VWDE, TMED11P, MYCN, DEPDC1B, VSIG10, SPTSSB, CCNB1IP1,
ALMS1, PKIB, TUNAR, EPB41L4B, ZNF33CP, KLHL23, GRK3, PAWR, PRKX, LRATD2, PAIP2B, ZNF644, GRID2, TERF1, DPP10, BNIP3P9, EIF3M, CCDC144A, N4BP2, OBI1, ARSLP1, ARFGEF3, PRKCQ, JARID2, NFE2L3,
LLGL2, KCNG3, ZNF619P1, POLR3G, CYP4A11, RBBP4, ZNF826P, FNBP1L, PPM1B, SALL2, RMI2, RP11-444B24.2, GMPS, ZNF304, RNMT, FHDC1, L1TD1, SP4, CAMKV, ZNF138, RP11-757C15.4, RP5-862P8.2, NUDT10, ZNF675, ARL5B,
PCYT1B, MDN1, KNOP1, PCDH11X, PSPC1P2, SORL1, RP5-966M1.7, PLA2G3, ZSCAN2, SNRPN, ZNF107, ZNF136, THUMPD1, HOOK1, SCG3, ACVR2B, TTC19, ZCCHC8, RP11-3K24.1, TMEM170A, CRIP3, HNRNPC, CCDC88C, POU2F1, PSIP1,
N4BP3, ESRP1, RIMS4, RAB39A, ELAVL2, CCDC169, KNTC1, ZNF92, XRCC5, PTBP3, ESCO1, EPHA1, PLEKHH1, PPP1R16B, GNG4, MED12L, SH3GL3, MATR3, LRPPRC, RP11-478C6.6, NAP1L2, CASP8AP2, PCDHA10, PREX2, BCLAF1,
MTF2, PCDHAC1, MAL2, ZNF708, ZNF141, USP9X, ZNF732, SEPHS1, NUTM1, PPP1CC, AGTPBP1, AIF1L, LARS1, DERL3, XRCC2, FGFR2, PASK, RANBP2, DNMT3B, ZNF253, LRRC8B, RP11-205M3.1, RBM26, MIER3, TUBB2B,
ZNF280D, TCL1B, CBX2, ABHD17B, USP43, RAB19, COBL, GLDC, CTD-2561J22.2, H1-3, CENPV, ZMYM2, RNF125, CRIPTO, IQGAP2, ZNF283, ADD2, PPM1E, PPAT, ADGRG2, PTBP2, ZNF519, ATP5PBP4, ICE2, ZNF93,
JAKMIP2, CD24, HTR2C, TAF4B, CENPU, CBLC, KIF21B, AMZ2P1, SALL3, H2BC6, BANF1P1, NUP107, TMEM125, MREG, NDUFA5P6, HSP90AB1, ZNF8, MSH6, KDF1, DNAH11, PMS1, HAUS6, KDM5B, RPL34P17, NLRP2
